# nitrate assimilation

Organism: Escherichia coli K-12
Source: Gene Ontology annotations
Aspect: biological process
Evidence codes: IBA biological aspect of ancestor; IDA direct assay; IEA electronic annotation; IMP mutant phenotype; NAS non-traceable author statement

The nitrogen metabolic process that encompasses the uptake of nitrate from the environment and reduction to ammonia, and results in the incorporation of nitrogen derived from nitrate into cellular substances.

Genes annotated directly (11):
- napA (periplasmic nitrate reductase subunit NapA): involved in, NAS PMID:17130127; IEA
- napB (periplasmic nitrate reductase cytochrome c550 protein): involved in, NAS PMID:17130127
- narJ (nitrate reductase 1 molybdenum cofactor assembly chaperone): involved in, IDA PMID:9305880; IBA
- narW (NarW, putative private chaperone for NarZ nitrate reductase subunit): involved in, IBA
- nirB (nitrite reductase (NADH) large subunit): involved in, IMP PMID:30406295; IEA; IBA
- nrfA (cytochrome c552 nitrite reductase): involved in, IEA
- rpoA (RNA polymerase subunit alpha): involved in, NAS PMID:21806785
- rpoB (RNA polymerase subunit beta): involved in, NAS PMID:21806785
- rpoC (RNA polymerase subunit beta'): involved in, NAS PMID:21806785
- rpoN (RNA polymerase sigma factor RpoN): involved in, NAS PMID:21806785
- rpoZ (RNA polymerase subunit omega): involved in, NAS PMID:21806785

Complexes and other annotated entities (2):
- DNA-directed RNA polymerase holoenzyme complex, Sigma54 variant: involved in, NAS PMID:21806785
- NapAB nitrate reductase complex: involved in, NAS PMID:17130127

Identifier: GO:0042128
Parent terms: is a nitrate metabolic process; is a nitrogen cycle metabolic process
